ligand-gated channel activity
Mus musculus, miEAA, miRPathDB GO Molecular function mature

microRNAs (7):
- mmu-miR-7a-5p
- mmu-miR-148b-3p
- mmu-miR-1927
- mmu-miR-148a-3p
- mmu-miR-1960
- mmu-miR-582-5p
- mmu-miR-152-3p
